Organism: Homo sapiens
Source: Harmonizome dataset DisGeNET Gene-Disease Associations
Set type: disease
Association: gene-disease associations curated from genetic association studies
Measurement: genetic association by data aggregation from genome-wide association and other genetic association studies

Genes (11):
- AKR1C3 (aldo-keto reductase family 1 member C3)
- CD274 (CD274 molecule)
- CISH (cytokine inducible SH2 containing protein)
- ESR1 (estrogen receptor 1)
- HRAS (HRas proto-oncogene, GTPase)
- HTATIP2 (HIV-1 Tat interactive protein 2)
- PKM (pyruvate kinase M1/2)
- SOCS1 (suppressor of cytokine signaling 1)
- SOCS6 (suppressor of cytokine signaling 6)
- ZEB1 (zinc finger E-box binding homeobox 1)
- ZEB2 (zinc finger E-box binding homeobox 2)

Gene set: Papillary Urothelial Carcinoma
Link: https://www.disgenet.org/browser/0/1/0/C1368911
